Haemophilus influenzae PittEE: curated Gene Ontology annotations
Source: UniProt-GOA
Evidence codes: ISS sequence or structural similarity

glycerol metabolic process (biological process, GO:0006071)
- glpK (Glycerol kinase): involved in, ISS

glycerol kinase activity (molecular function, GO:0004370)
- glpK: enables, ISS

transaldolase activity (molecular function, GO:0004801)
- tal (Transaldolase): enables, ISS
